Organism: Homo sapiens
Source: ChEA3 tissue library, all tissues
Content: genes co-expressed with the factor in samples of this tissue

Co-expressed genes (300):
ABC7-481722F1.1, AKR1B10P1, S100A5, SUCLG1, PFN1P3, IRGC, ERICH2, KRT18P55, ADAD1, CCNB1IP1, GPR19, ZHX1, RP11-474L23.3, RP11-62J1.3, PPP2R3C, PRR13P2, TRIM49B, AC007394.3, CCDC32, AP000619.5, PRMT3, SOX30, RP4-566D2.1, TM2D1, ZNF610,
PFN1P8, RP11-40H19.1, SERP1, CNOT7, TRIM42, SPATA31A1, SPATA31A5, TRIM77, SPATA31C1, AKAP4, FSCB, AC069282.6, HSFY1P1, UBE2U, SOFU1, C21orf140, TPD52L3, TCP11, RP11-249L12.1, CRISP2, LRTM3, RP11-98J23.1, RAD21L1, DNM1P34, U51561.1,
RP11-266L9.3, ANKRD30BP2, RP11-384K6.6, CALN1, GTSF1L, OR7E104P, PRM2, SPATA31C2, RP11-526D8.7, RP11-361M10.3, CALR3, PGK2, RP11-527L4.9, CYCSP34, C3orf22, C2orf78, SPATA31D5P, TBC1D3F, SPPL2C, MS4A14, PRM1, HMGB4, DRICH1, CABS1, KIF2B,
ODF1, TPPP2, NT5C1B, SPATA31A3, TEX44, DUSP21, ACSBG2, GTF2IP12, LRRC74A, CKS2, CTA-246H3.8, NSUN4, HOXA7, TXNDC2, MAGI2, SMCP, TEX55, SSMEM1, RNF148, TNK1, PHF7, TBC1D28, CCDC188, RP11-360D2.1, CTAGE1,
RP11-24M17.5, BPIFA3, TBATA, RP11-1379J22.7, RGS22, C20orf173, SPATA31D1, AC130709.1, RP13-254B10.1, SPATA31F1, KAAG1, RP11-848G14.5, SPATA3, CTC-441N14.4, LRRC37A6P, RP11-566K19.5, TEX56P, CAPZA3, TMCO2, PRNT, AMZ2, TSSK6, RNF133, CCDC54, SPATA31E1,
DNAJB8, ZIM2, RP11-798K23.3, TSKS, GARIN3, ACTL7A, SPATA31F2P, SRRM5, CH507-42P11.2, RP11-613H2.1, RNF151, OR11K1P, TMEM191A, CIMAP1D, DNPEP, TMCO5B, DDX25, RP11-404K5.2, OR2H1, C16orf78, HSFY2, EIF4BP8, SMKR1, MCM10, AC027612.3,
MARCHF5, H1-7, RNASE11, ZNF91, AXDND1, GARIN6, SLC60A2, LRRC37A12P, SPZ1, GOLGA6A, LMNTD2, SPATA31A6, ADAM6, GARIN1B, RP11-486O13.5, TNP1, TRIM17, ACTL7B, CLEC20A, TBC1D3P1, ACKR5, RP4-816N1.8, DCDC2C, SPACA4, GTF2IP20,
FNDC8, GOLGA6D, CTAGE15, SPEM1, C10orf120, GOLGA6B, RP11-1109M24.13, SAXO1, UBQLNL, SPATC1, RP11-114H24.2, AKNAD1, OR7E156P, ZNRF4, CCDC196, TTLL8, DNAJB7, TSPOAP1, DBIL5P, PRM3, SIMC1, SPEM2, XX-CR54.1, HSFY1, TMEM31,
MBD4, C9orf50, GARIN5B, PPP1R2C, GOLGA8T, MROH5, DDX4, CS, UBL4B, LRRC37A3, TSSK2, KIF17, RP5-1042K10.12, GOLGA6L7, ZDHHC19, TEKT5, RNASEH1P2, ZNF439, ACTRT2, LELP1, TMEM191C, GOLGA6L2, DNAJC4, C11orf42, C10orf62,
RGPD3, NEFHP1, RP11-286H14.4, FAM187B, HOMER2P1, TOPAZ1, PRR30, RP11-402G3.5, RP11-104H15.12, FAM209B, RMI1, CPAP, RP11-353N4.5, DIABLO, BOD1L2, OR7E101P, GOLGA6L22, RP11-457D20.2, TRMT5, C20orf141, RP11-578F21.4, CD164, GOLGA8K, UBQLN3, CFAP144P1,
MEIOC, SPMIP4, PRSS37, SLC6A10P, FAM153A, FAM209A, RP11-1023L17.2, GOLGA6L10, CYLC2, EVX1, TBC1D3B, SUMO1P1, OR5E1P, GOLGA2P6, RP11-162O14.1, RP11-162O14.2, PRSS54, GOLGA8O, RP11-974F13.1, UNKL, ETNK2, FGF9, GOLGA2P9, AC022153.1, RP11-726G1.1,
NPIPB6, SCB-64M4.1, COX8C, AC005077.8, TSPAN16, RP1-121G13.3, RP11-271K11.5, ABC7-42418200C9.1, IQCF4P, AC090945.1, GOLGA8F, GOLGA6L17P, COMMD7, GPR18, SPANXN1, TBC1D3G, TSSK3, RP11-727F15.14, SPANXN5, DMRTB1, NPIPB7, LRRC37A4P, PCSK4, RP11-244K5.6, CCDC185

Transcription factor: HSF5 (heat shock transcription factor 5)
